Organism: Homo sapiens
Source: Enrichr library Reactome 2022
Set type: genes taking part in a curated pathway
Resource: https://reactome.org/download-data

Genes (25):
LRIG1, LRIG3, PCNA, POLD1, POLD2, POLD3, POLD4, POLE, POLE2, POLE3, POLE4, POLK, POLR1A, POLR1B, RFC2, RFC3, RFC4, RFC5, RPA3, RPS27A, SLC19A1, UBA52, UBB, UBC, XRCC1

Set: Gap-filling DNA Repair Synthesis And Ligation In GG-NER R-HSA-5696397
